GO term: transport
Species: Candida tropicalis MYA-3404
Database: Gene Ontology annotations
Description: The directed movement of substances (such as macromolecules, small molecules, ions) or cellular components (such as complexes and organelles) into, out of or within a cell, or between cells, or within a multicellular organism by means of some agent such as a transporter or a transporter complex, a pore or a motor protein.
Identifier: GO:0006810
Parent terms: is a establishment of localization
Child terms with annotated genes: monoatomic ion transport (79); amino acid transport (41); lipid transport (13); carbohydrate transport (7); hormone transport (1); protein transport (117); gas transport (7); inorganic anion transport (6); organophosphate ester transport (15); peptide transport (13); organic acid transport (8); organic hydroxy compound transport (6); vesicle-mediated transport (82); one-carbon compound transport (1); xenobiotic transport (18); secretion (18); intracellular transport (120); vitamin transport (2); transmembrane transport (289); nitrogen compound transport (51); sulfur compound transport (3); import into cell (26); microtubule-based transport (1); export from cell (33); carbohydrate derivative transport (8)
Aspect: biological process
Further genes annotated only to more specific terms: 424
Evidence codes: IEA electronic annotation

Genes annotated directly: acts upstream of or within, IEA (135):
- CTRG_05022 (metal resistance protein YCF1)
- CTRG_01220 (linker nucleoporin)
- CTRG_05872 (uncharacterized protein)
- CTRG_02616 (nucleobase cation symporter-1 family protein)
- CTRG_03526 (pleiotropic drug resistance family ABC transporter)
- CTRG_03683 (uncharacterized protein)
- CTRG_02997 (uncharacterized protein)
- CTRG_01120 (uncharacterized protein)
- ERV25 (Erv25p)
- CTRG_01741 (NRAMP family metal ion transporter)
- CTRG_02643 (nucleobase cation symporter-1 family protein)
- CTRG_02220 (FG-nucleoporin)
- HST6 (ATP-binding cassette alpha-factor transporter)
- CTRG_05498 (protein SNQ2)
- CTRG_01742 (NRAMP family metal ion transporter)
- MDL2 (Mdl2p)
- CTRG_04646 (uncharacterized protein)
- CTRG_06235 (uncharacterized protein)
- PET9 (ADP/ATP carrier protein)
- APM1 (Apm1p)
- CTRG_05662 (uncharacterized protein)
- ITR1 (myo-inositol transporter)
- SSY1 (Ssy1p)
- TPO4 (Tpo4p)
- CTRG_00286 (pleiotropic drug resistance family ABC transporter)
- APS3 (Aps3p)
- CTRG_00558 (uncharacterized protein)
- CTRG_01205 (protein SNQ2)
- CTRG_02865 (uncharacterized protein)
- CTRG_04657 (uncharacterized protein)
- DUR3 (Dur3p)
- CAN1 (Can1p)
- CDR4 (Cdr4p)
- CTRG_03034 (uncharacterized protein)
- HGT4 (glucose sensor)
- CTRG_05753 (sodium:solute symporter family protein)
- DAL4 (allantoin permease)
- CTRG_02606 (pleiotropic drug resistance family ABC transporter)
- CTRG_02833 (uncharacterized protein)
- CTRG_05693 (uncharacterized protein)
- CTRG_00040 (uncharacterized protein)
- CAN3 (Can3p)
- TRS20 (TRAPP subunit)
- HGT9 (Hgt9p)
- CTRG_00106 (nucleoside transmembrane transporter)
- CTRG_04694 (sodium:solute symporter family protein)
- CTRG_01478 (uncharacterized protein)
- CTRG_02514 (sugar porter family MFS transporter)
- CTRG_03659 (divalent metal ion transporter)
- CTRG_06249 (sugar porter family MFS transporter)
- CTRG_00860 (uncharacterized protein)
- HIP1 (Hip1p)
- XUT1 (Xut1p)
- CTRG_04619 (TRAPP subunit)
- CTRG_03467 (uncharacterized protein)
- HGT16 (Hgt16p)
- RET2 (coatomer subunit delta)
- CDR2 (Cdr2p)
- CTRG_02551 (TRAPP subunit)
- CTRG_04058 (nucleocytoplasmic transporter)
- CTRG_03204 (uncharacterized protein)
- APM4 (Apm4p)
- JEN1 (Jen1p)
- GAP2 (amino acid permease)
- YOR1 (ATP-binding cassette transporter)
- SMF3 (putative divalent metal ion transporter)
- HGT7 (Hgt7p)
- CTRG_00868 (peptide transporter PTR2)
- CTRG_05438 (uncharacterized protein)
- CTRG_00638 (pleiotropic drug resistance family ABC transporter)
- PHO84 (phosphate transporter)
- GNP1 (amino acid transporter)
- HGT12 (Hgt12p)
- CTRG_02628 (uncharacterized protein)
- PXA2 (ATP-binding cassette long-chain fatty acid transporter)
- HGT20 (Hgt20p)
- CTRG_00870 (peptide transporter PTR2)
- HXT5 (Hxt5p)
- CTRG_05310 (uncharacterized protein)
- CTRG_02082 (uncharacterized protein)
- GAP1 (Gap1p)
- CTRG_03808 (uncharacterized protein)
- GAP4 (Gap4p)
- CTRG_00874 (peptide transporter PTR2)
- CTRG_02576 (pleiotropic drug resistance family ABC transporter)
- DUR4 (Dur4p)
- CTRG_02526 (pleiotropic drug resistance family ABC transporter)
- SNQ2 (ATP-binding cassette transporter)
- CTRG_00568 (uncharacterized protein)
- CTRG_05160 (sugar porter family MFS transporter)
- AAP1 (Aap1p)
- GAP5 (Gap5p)
- CNT (Cntp)
- CTRG_00051 (uncharacterized protein)
- CTRG_03572 (uncharacterized protein)
- YKT6 (palmitoyltransferase)
- CTRG_06213 (peptide transporter PTR2)
- CTRG_01165 (sugar porter family MFS transporter)
- CTRG_02506 (sugar porter family MFS transporter)
- GIT1 (Git1p)
- NTF2 (Ran GTPase-binding protein)
- OSH3 (oxysterol-binding protein related protein)
- CTRG_03209 (uncharacterized protein)
- ATM1 (ATP-binding cassette Fe/S cluster precursor transporter)
- CTRG_01648 (sugar porter family MFS transporter)
- CTRG_03602 (uncharacterized protein)
- CTRG_06212 (peptide transporter PTR2)
- CTRG_02609 (ATP-dependent bile acid permease)
- NUP84 (Nup84p)
- HGT3 (Hgt3p)
- CTRG_03676 (uncharacterized protein)
- LYP1 (Lyp1p)
- CTRG_00741 (uncharacterized protein)
- CTRG_00234 (uncharacterized protein)
- HGT2 (Hgt2p)
- EMP24 (Emp24p)
- HGT17 (Hgt17p)
- CTRG_01479 (p24 family protein)
- MDL1 (ATP-binding cassette permease)
- CAN2 (arginine permease)
- HGT18 (Hgt18p)
- PXA1 (ATP-binding cassette long-chain fatty acid transporter)
- CTRG_03589 (uncharacterized protein)
- SFT2 (Sft2p)
- CTRG_00735 (coatomer subunit zeta)
- CTRG_04303 (uncharacterized protein)
- ALP1 (Alp1p)
- HGT19 (Hgt19p)
- HGT14 (Hgt14p)
- CTRG_05023 (metal resistance protein YCF1)
- GAP6 (Gap6p)
- CTRG_01840 (uncharacterized protein)
- CTRG_02758 (uncharacterized protein)
- AGP3 (Agp3p)
- CTRG_03663 (sodium:solute symporter family protein)
